Compounds and their targets, DGIdb
Organism: Homo sapiens
Each line gives the genes, then the name.

TNFRSF18 (GuideToPharmacology) -> TL6
TNFRSF18 (TTD) -> INCAGN1876
TNFRSF18 (TTD) -> ANTI-GITR MONOCLONAL ANTIBODY MK-4166
TNFRSF18 (TdgClinicalTrial) -> ANTI-HUMAN GITR MONOCLONAL ANTIBODY TRX518
TNFRSF18 (agonist; ChEMBL) -> RAGIFILIMAB
TNFRSF18 (agonist; ChEMBL, TTD) -> TRX-518
TNFRSF1A (GuideToPharmacology) -> TUMOUR NECROSIS FACTOR SHED FORM
TNFRSF1A (TdgClinicalTrial); TNFRSF1B (TdgClinicalTrial) -> COLLOIDAL GOLD-BOUND TUMOR NECROSIS FACTOR
TNFRSF1A (inhibitor; ChEMBL) -> GSK-1995057
TNFRSF1B (GuideToPharmacology); TNFRSF1A (GuideToPharmacology) -> TUMOUR NECROSIS FACTOR MEMBRANE FORM
TNFRSF1B (GuideToPharmacology); TNFRSF1A (GuideToPharmacology); TNFRSF14 (GuideToPharmacology) -> LYMPHOTOXIN-α
TNFRSF25 (GuideToPharmacology) -> TL1A
TNFRSF4 (GuideToPharmacology) -> COMPOUND 1 [PMID: 24930776]
TNFRSF4 (GuideToPharmacology) -> OX-40 LIGAND
TNFRSF4 (TTD) -> LIPID NANOPARTICLE ENCAPSULATED OX40L MRNA-2416
TNFRSF4 (TTD) -> Anti-OX40 mab
TNFRSF4 (TTD) -> AGONISTIC ANTI-OX40 MONOCLONAL ANTIBODY INCAGN01949
TNFRSF4 (TTD) -> TAVOLIMAB
TNFRSF4 (TTD) -> EFIZONERIMOD
TNFRSF4 (agonist; ChEMBL) -> MEDI-6469
TNFRSF4 (agonist; ChEMBL) -> GSK-3174998
TNFRSF4 (agonist; ChEMBL, TTD) -> IVUXOLIMAB
TNFRSF4 (antibody; GuideToPharmacology, TTD) -> VONLEROLIZUMAB
TNFRSF4 (inhibitor; ChEMBL) -> KHK-4083
TNFRSF4 (inhibitor; ChEMBL, TTD) -> TELAZORLIMAB
TNFRSF8 (GuideToPharmacology) -> CD30 LIGAND
TNFRSF8 (TTD) -> CAR-T cells targeting CD30
TNFRSF8 (TTD) -> CAR CD30 T cells
TNFRSF8 (TTD) -> AUTOLOGOUS CD30CAR-CD28-CD3ZETA-EXPRESSING T-LYMPHOCYTES
TNFRSF8 (TTD) -> XMAB-2513
TNFRSF8 (TTD) -> ICAR30 T cells
TNFRSF8 (TTD) -> ANTI-CD30 CAR T CELLS PREPARATION
TNFRSF8 (TTD) -> Anti-CD30 CAR-T cells
TNFRSF8 (TTD) -> CART30
TNFRSF8 (TTD) -> Anti-CD30-CAR T cells
TNFRSF8 (TTD) -> CAR.CD30 cells
TNFRSF8 (TTD) -> CD30 CAR T Cells
TNFRSF8 (TTD) -> Anti-CD30-CAR-transduced T cells
TNFRSF8 (TTD); CCR4 (TTD) -> AUTOLOGOUS CCR4-CD30CAR-CD28-CD3ZETA-EXPRESSING T-LYMPHOCYTES
TNFRSF8 (TdgClinicalTrial) -> ANTI-CD30 MONOCLONAL ANTIBODY MDX-1401
